embryonic liver development
Danio rerio, Gene Ontology annotations

The process occurring during the embryonic phase whose specific outcome is the progression of the liver over time, from its formation to the mature structure.

Identifier: GO:1990402
Parent terms: is a embryonic organ development
Aspect: biological process
Evidence codes: IGI genetic interaction; IMP mutant phenotype

Genes annotated directly (5):
- dhx15 (DEAH-box helicase 15): acts upstream of or within, IMP PMID:38612527
- ephb3b (eph receptor B3b): acts upstream of or within, IMP PMID:27825440
- leg1.1 (liver-enriched gene 1, tandem duplicate 1): acts upstream of or within, IMP PMID:25000307
- ptger4a (prostaglandin E receptor 4 (subtype EP4) a): acts upstream of or within, IGI with ZFIN:ZDB-MRPHLNO-060302-1, ZFIN:ZDB-MRPHLNO-060302-2, ZFIN:ZDB-MRPHLNO-060302-3, ZFIN:ZDB-MRPHLNO-060302-4 PMID:24530296; IMP PMID:24530296
- ptgs1 (prostaglandin-endoperoxide synthase 1): acts upstream of or within, IMP PMID:24530296
